# LINC02351

Organism: Homo sapiens
Source: Enrichr library lncHUB lncRNA Co-Expression
Set type: genes whose expression correlates most with the named gene across public RNA-seq samples
Resource: https://amp.pharm.mssm.edu/lnchub/

Genes (100):
AGBL3, ASPA, GALNT14, C19orf67, COL23A1, CRYZ, ANKRD33B, PNCK, BNIP3, EGLN3, TMEM37, HILPDA, PDZK1, NOL3, GLRX, HPCAL1, CDH6, SEMA5B, CLEC18A, ENPP3, SEC14L6, PFKP, KBTBD11, CFAP96, CD70,
SLC3A1, NNMT, MTCP1, SLC2A5, POFUT4, ANGPT2, FAM149A, TLR3, UGT2A3, BICC1, ALPK2, RBP5, CLEC18C, FLT1, TMEM140, TNIP1, RNASET2, ANGPTL4, ACAD11, DAB2, TM4SF18, ENPEP, SLC6A13, PREPL, ZNF395,
KSR1, ANXA4, CES4A, CCDC198, RAB42, TRABD2B, BIVM, IKBIP, EPB41L4A, SMPDL3A, KRABD3, GAL3ST1, FBXO16, ZNF320, GLB1L, SLC28A1, MYOCOS, RHOBTB1, CDK18, CNDP2, SLCO4C1, HNF1B, ARHGEF28, TCN2, SPAG4,
SLC16A4, KANSL1L, SYNPO, QRFPR, PLIN2, NRP1, SLC15A4, POU3F3, VCAM1, PDZK1IP1, COXFA4L2, NPHP3-ACAD11, SLC22A5, SLC22A2, HSD3B7, CYREN, SLC37A4, SLC17A3, WDR91, HAVCR1, SLC6A3, ESM1, TMEM176A, FAM153A, FBXO17
